positive regulation of substrate-dependent cell migration, cell attachment to substrate (GO:1904237)
Mus musculus, miEAA, GO Annotations indirect mature

microRNAs (7):
- mmu-miR-206-3p
- mmu-miR-34b-5p
- mmu-miR-17-5p
- mmu-miR-140-3p
- mmu-miR-15a-5p
- mmu-miR-1a-3p
- mmu-miR-29b-1-5p
